Emiliania huxleyi: curated Gene Ontology annotations
Source: UniProt-GOA
Evidence codes: IDA direct assay; ISS sequence or structural similarity; NAS non-traceable author statement

endoplasmic reticulum (cellular component, GO:0005783)
- SEP2 (Protein disulfide-isomerase-like protein EhSep2): located in, NAS PMID:15743763

protein homotetramerization (biological process, GO:0051289)
- ALMA1 (Dimethylsulfoniopropionate lyase 1): involved in, IDA PMID:26113722

dimethylpropiothetin dethiomethylase activity (molecular function, GO:0047869)
- ALMA2 (Dimethylsulfoniopropionate lyase 2): enables, IDA PMID:26113722; enables, ISS
- ALMA1: enables, IDA PMID:26113722

protein disulfide isomerase activity (molecular function, GO:0003756)
- SEP2: enables, NAS PMID:15743763
